Organism: Mus musculus
Source: CellMarker 2.0
Tissue: Heart muscle
Condition: normal

Marker genes (2):
- Gra: experiment (PMID 33296652)
- S100a9 (S100 calcium binding protein A9 (calgranulin B)): experiment (PMID 33296652)

Cell type: Granulocyte, Heart muscle
Cell Ontology: CL:0000094
Papers: Cell-Type-Specific Gene Regulatory Networks Underlying Murine Neonatal Heart Regeneration at Single-Cell Resolution. Cell reports 2020 (PMID 33296652)
